GO term: post-translational protein modification
Species: Aspergillus nidulans FGSC A4
Database: Gene Ontology annotations
Description: The process of covalently altering one or more amino acids in a protein after the protein has been completely translated and released from the ribosome.
Identifier: GO:0043687
Synonyms: post-translational amino acid modification; post-translational modification; posttranslational amino acid modification; posttranslational modification; posttranslational protein modification; PTM
Parent terms: is a protein modification process
Child terms with annotated genes: protein modification by small protein conjugation or removal (156)
Aspect: biological process
Evidence codes: IBA biological aspect of ancestor

Genes annotated directly (1):
- ANIA_01455 (dolichyl-diphosphooligosaccharide--protein glycosyltransferase subunit STT3): involved in, IBA

Further genes annotated to more specific terms (156):
ANIA_01746, ANIA_07422, ANIA_04072, ANIA_08002, csnE, ANIA_06136, ANIA_05495, ANIA_00927, ANIA_06164, ANIA_04518, cwc24, pex12, ANIA_07577, ANIA_05496, ANIA_07431, uba4, ANIA_04399, ANIA_06049, ANIA_01658, ANIA_10456, ANIA_02961, ANIA_05186, ANIA_10251, ANIA_04735, candA-C,
ANIA_06052, ANIA_00444, ANIA_05209, ANIA_10832, ANIA_05934, ANIA_00482, ANIA_09421, ANIA_05235, bimA, dscA, fyv10, ANIA_02184, ANIA_01909, ANIA_09320, csnH, ANIA_01159, ANIA_03003, ANIA_05051, ANIA_10722, uvsH, ANIA_04872, creB, ANIA_05906, uvsJ, csnA,
ANIA_10728, ANIA_05961, ANIA_10394, ANIA_02761, csnB, ANIA_04458, ANIA_08844, ANIA_10068, ANIA_10228, ANIA_02267, ANIA_06574, ANIA_06646, ANIA_10365, cyp8, ANIA_01179, ANIA_06179, ANIA_04492, ANIA_03689, ANIA_02450, ANIA_02256, ANIA_07338, pex4, atg7, ANIA_02490, ANIA_02441,
ANIA_11102, tom1, ANIA_00450, ANIA_10185, bimE, rad5, ANIA_02072, ANIA_10307, ANIA_10707, ubaA, ANIA_04955, ANIA_00056, ANIA_02416, ANIA_04497, hulA, csnG, ANIA_06609, ncs2, ANIA_10258, ANIA_10556, sconB, ANIA_04056, ANIA_10100, ANIA_03711, ANIA_00436,
ANIA_10008, ANIA_03939, ANIA_02413, ANIA_06404, sumO, ANIA_00883, ANIA_04637, ANIA_00911, ANIA_01995, ANIA_01143, ANIA_02442, ANIA_08702, ANIA_02689, ANIA_08074, ANIA_01874, ANIA_08192, ANIA_06905, ANIA_00905, ANIA_10874, ANIA_03136, ANIA_03923, ANIA_07713, culA, ANIA_06354, ubp16,
ANIA_10241, ANIA_08258, ANIA_02162, ANIA_02000, ANIA_01761, ANIA_03644, ANIA_10792, ANIA_00441, ANIA_00226, ANIA_10822, ANIA_09437, ANIA_08013, ANIA_05351, ANIA_05185, skpA, ANIA_02507, ANIA_06913, ANIA_04359, ANIA_03039, ANIA_10006, ANIA_10324, ANIA_03999, ANIA_06906, ANIA_03447, ANIA_10240,
ANIA_10760, hrdA, pex10, ANIA_02212, csnF, ANIA_06908
